# cellular protein-containing complex assembly

Organism: Mus musculus
Source: miEAA, miRPathDB GO Biological process mature

microRNAs (8):
mmu-miR-100-3p, mmu-miR-186-5p, mmu-miR-1948-3p, mmu-miR-344d-3p, mmu-miR-344e-3p, mmu-miR-410-3p, mmu-miR-7085-3p, mmu-miR-874-3p
